cAMP-dependent protein kinase regulator activity
Gallus gallus, Gene Ontology annotations

Modulation of the activity of the enzyme cAMP-dependent protein kinase.

Identifier: GO:0008603
Synonyms: 3',5' cAMP-dependent protein kinase regulator activity; 3',5'-cAMP-dependent protein kinase regulator activity; adenosine 3',5'-cyclophosphate-dependent protein kinase regulator activity; cyclic AMP-dependent protein kinase regulator activity
Parent terms: is a protein kinase regulator activity
Child terms with annotated genes: cAMP-dependent protein kinase inhibitor activity (8)
Aspect: molecular function
Evidence codes: IEA electronic annotation; ISS sequence or structural similarity

Genes annotated directly (1):
- PRKAR1A (protein kinase cAMP-dependent type I regulatory subunit alpha): enables, IEA; ISS

Genes annotated directly: enables, IEA (4):
PRKAG2, PRKAR1B, PRKAR2A, PRKAR2B

Further genes annotated to more specific terms (4):
- PKIG (protein kinase (cAMP-dependent, catalytic) inhibitor gamma)
- A0A8V0YBG2
- PKIA (protein kinase (cAMP-dependent, catalytic) inhibitor alpha)
- PKIB (protein kinase (cAMP-dependent, catalytic) inhibitor beta)
